Organism: Homo sapiens
Source: miEAA, miRTarBase mature

microRNAs (9):
hsa-miR-4423-3p, hsa-miR-562, hsa-miR-6806-5p, hsa-miR-205-5p, hsa-miR-5007-3p, hsa-miR-3622a-5p, hsa-miR-5582-5p, hsa-miR-6756-3p, hsa-miR-3127-3p

microRNA set: ACTRT3
